Organism: Homo sapiens
Source: miEAA, miRWalk GO mature

microRNAs (13):
hsa-miR-16-5p, hsa-miR-26b-5p, hsa-miR-4284, hsa-miR-183-5p, hsa-let-7c-5p, hsa-let-7b-5p, hsa-miR-92a-3p, hsa-miR-223-3p, hsa-miR-21-5p, hsa-miR-320a-3p, hsa-miR-145-5p, hsa-miR-221-3p, hsa-miR-605-5p

microRNA set: GO0090073 positive regulation of protein homodimerization activity
